Organism: Homo sapiens
Source: ChEA3 tissue library, cervix
Content: genes co-expressed with the factor in samples of this tissue

Co-expressed genes (300):
FZR1, MAP2K3, LIF, CMIP, EPHX3, KLHL25, INF2, RP11-553L6.3, CSNK1E, PHLDA3, DENND2B, BCL3, VWA3A, PRKCE, RASSF10, RP11-158M2.6, COL23A1, KIF17, GNAT1, METRNL, PRAG1, RP13-672B3.5, LDLRAD4, CMKLR2, RP11-713C19.1,
CABLES2, MAMSTR, AC064836.3, BRD4, TIFAB, GRAP, ADAMTSL4, FCF1P6, SOWAHD, CELA2B, PRR13P4, MATN4, AKR1B1P6, MINDY1, PLEKHG7, PI4K2A, RP11-618M23.1, RP11-739N20.3, SPATA32, RP11-849F2.7, AC005477.1, NUAK2, RP11-434I12.5, PROZ, RP11-681L4.2,
RPL7P35, ODF4, CRB2, RP11-294L11.1, RBPJL, FOXC2, QRFP, TGFB1, IFNA7, BICD1P1, RP11-534P19.1, CAPN12, RP11-313H3.1, CACNG5, PHOX2B, CDC42EP2, DUSP4, PKLR, AC073072.6, RP1-182O16.2, GS1-124K5.9, CSRNP1, RP4-597N16.1, RP5-930J4.5, COLEC11,
RP11-681L4.1, TMBIM7P, CELA2A, MPL, ABCG8, GHSR, WDR95P, DBX1, KRABD2, RAPSN, MROH2A, RP11-472E5.3, B3GAT3P1, FOXL1, AC020550.7, ATP2B2, RP11-514P8.6, NHERF2, TPRKBP1, RP11-391L3.5, RBBP8NL, ITPRIP, HLA-V, RP11-255B23.1, TNN,
DIPK1A, CYTH1, OPALIN, SPTBN5, NSUN7, CFAP141, FNDC7, TMEM190, TRPS1, SLC6A13, WFDC5, SLC45A1, HTT, KLF10, SLC25A2, SLC23A1, ZC2HC1B, RP4-713B5.2, RP11-59H1.1, RAB3C, CDHR5, AMPD1, MCCD1, TGM6, DLEC1P1,
RP11-184C23.4, ETS2, BNIPL, ACTBP14, CTB-10G5.1, ITGB1BP2, AMOTL2, SSX7, RP11-559N14.6, THEMIS3P, CTC-311G1.1, KRT18P35, RP11-294J22.5, RP11-685B14.3, OTP, RCC2P8, VHLL, ST6GALNAC2, ITIH2, NFATC2, RPSAP71, COP1P1, CTBP1, FOSL2, RP11-1167A19.6,
CTD-2552B11.3, MRPL32P1, CTC-311G1.2, GNAI2P2, NAT8B, PHF19, RPS15AP7, MED28P1, CTD-2233C11.3, DRD3, RP11-407N17.2, OR10B1P, TTC21A, FABP2, EFCAB8, TEX101, RP11-179H18.8, GPX3, THRAP3P1, RP11-639E23.1, TP53TG5, COL18A1, COL4A1, FCAMR, BCAR3,
NPM1P46, AL590762.6, IFNWP9, HPX, ARHGEF16, METTL25B, RP11-63P12.2, FMNL1, ARHGAP1, UCN2, CAND2, GS1-124K5.10, CFAP74, RP11-666A8.11, PSD, RPSAP69, LRGUK, IFNA10, TKTL2, UBE2CP3, RP11-215P8.1, AK3P5, NATP, AC073657.1, KARS1P2,
DNM1, TTC24, RP11-203I16.7, COX4I1P1, NR5A1, AC133644.3, OR5AU1, CNTN2, MKI67P1, SCGN, RP11-486O13.5, RP11-75N20.2, SMARCE1P3, RFKP2, RP11-546B8.1, KRT8P28, ITIH3, SFTPA1, RP11-270F18.2, RP11-712L6.8, AC073551.1, SLC26A5, MTCO2P5, XXBAC-BPG16N22.5, OR11M1P,
EPAS1, PCDHB18P, MLLT1, RPL39P5, RP5-1099C19.2, RP11-1084J3.1, ESRRG, PGBD5, OR11H4, CTD-2515H24.1, RP11-201O14.2, AMZ2P2, RP11-295B17.6, AP000648.6, IFNWP15, PACS2, RP11-402L5.2, TMPRSS7, MLNR, LCT, DMRTA2, NDUFB8P2, RPS23P5, TNIP1, SLC6A3,
SLC9A3P3, KRT8P29, IFNWP18, ONECUT1, F9, RPS2P1, MECOM, SLC25A39P2, ENTR1P2, CYP2C58P, TARM1, NDUFB10P1, RP11-49I11.2, SNED1, GSTO2, MGAT4C, FOSL1, PNLDC1, PATL2, AC064853.3, PPIAP25, RP11-172C16.4, CDC50CP, TXNDC2, MARK2P17,
TMEM86B, CCDC73, NCOR2, TNP2, RP11-718M20.5, KATNB1, ADAM5, TEX13C, FHL2, RP11-383B24.3, F13B, MCF2L, COX6CP11, MIDN, NOTCH3, EFL1P2, FOXP4, CH507-254M2.4, NXPE1, RP11-40B20.1, CDKN1A, RIIAD1, SLCO1C1, AC019206.1, RP11-274J15.2

Transcription factor: SKI (SKI proto-oncogene)
